phosphatidylinositol phosphate 4-phosphatase activity
Macaca mulatta, Gene Ontology annotations

Catalysis of the removal of the 4-phosphate group of a phosphatidylinositol phosphate.

Identifier: GO:0034596
Synonyms: phosphoinositide 4-phosphatase activity; PI(4)P-phosphatase activity; PI4P-phosphatase activity; PtdIns4P-phosphatase activity
Parent terms: is a phosphatidylinositol phosphate phosphatase activity
Child terms with annotated genes: phosphatidylinositol-3,4-bisphosphate 4-phosphatase activity (2); phosphatidylinositol-4,5-bisphosphate 4-phosphatase activity (2); phosphatidylinositol-4-phosphate phosphatase activity (3)
Aspect: molecular function
Evidence codes: IEA electronic annotation

Genes annotated directly (2):
- INPP5F (inositol polyphosphate-5-phosphatase F): enables, IEA
- SACM1L (SAC1 like phosphatidylinositide phosphatase): enables, IEA

Further genes annotated to more specific terms (5):
PIP4P2 INPP4B SYNJ1 PIP4P1 INPP4A
